Organism: Sus scrofa
Source: Gene Ontology annotations
Aspect: biological process
Evidence codes: IBA biological aspect of ancestor

Genes annotated directly: involved in, IBA (4):
GPC1 GPC2 GPC3 GPC5

Further genes annotated to more specific terms (93):
ACSL3, ACTB, ADAM10, AKAP5, AR, ARF6, ARHGAP44, ARHGEF16, ARRB1, ATP2B4, CAMK2B, CAMK2D, CAMK2G, CD81, CDH2, CIB1, CLIP3, CLN3, CNPY4, CNST, CPLX1, DAB2, DPP10, DSG1, DSG3,
EFCAB7, EPHA2, EZR, FZD9, GBP1, GPC4, GPC6, GPER1, GRIPAP1, GRK2, INS, IQSEC2, ITGA3, ITGB1, KIF5B, LAMA1, LDLRAP1, LRP4, LRRC15, LYPLA1, LYPLAL1, MESD, MMP14, MUSK, NBEA,
NETO1, NETO2, NKD2, NUMB, OGT, PDZK1, PGRMC1, PKDCC, PKP1, PLS1, PPARG, PPP2R5A, PRKCI, RACK1, RAMP3, RANGRF, RAP1A, SIRT6, SPTBN1, SQSTM1, STAC, STAC2, STAC3, STX4, TGFB1,
TMEM108, TNF, TNFAIP6, TRAF6, TREM2, VAMP4, VIL1, VPS26B, VPS4A, VTI1B, WNK1, WNK3, WNK4, WNT3A, ZDHHC18, ZDHHC2, ZDHHC5, ZDHHC7

GO term: regulation of protein localization to membrane
Any process that modulates the frequency, rate or extent of protein localization to membrane.
Identifier: GO:1905475
Synonyms: regulation of protein localisation in membrane; regulation of protein localization in membrane
Parent terms: is a regulation of protein localization; is a regulation of cellular localization
Regulates: regulates protein localization to membrane
Child terms with annotated genes: regulation of neurotransmitter receptor localization to postsynaptic specialization membrane (12); regulation of exocytic insertion of neurotransmitter receptor to postsynaptic membrane (1); regulation of postsynaptic density protein 95 clustering (1); regulation of protein localization to plasma membrane (67); regulation of protein localization to ciliary membrane (3); regulation of receptor clustering (8); negative regulation of protein localization to membrane (16); positive regulation of protein localization to membrane (47)
